microRNA set: RREB1
Species: Homo sapiens
Database: miEAA, TransmiR Transcription factors precursor

microRNAs (2):
- hsa-mir-143
- hsa-mir-145
